Gene set: epiboly (GO:0090504)
Species: Danio rerio
Database: FishEnrichr library GO Biological Process 2018
Set type: genes annotated to a Gene Ontology biological process

Genes (51):
- cacnb4b (calcium voltage-gated channel auxiliary subunit beta 4b)
- apoa2 (apolipoprotein A-II)
- satb2 (SATB homeobox 2)
- cyth3a (cytohesin 3a)
- nanog (nanog homeobox)
- cacnb4a (calcium voltage-gated channel auxiliary subunit beta 4a)
- cfl1 (cofilin 1)
- ctsba (cathepsin Ba)
- megf8 (multiple EGF-like-domains 8)
- fzd7a (frizzled class receptor 7a)
- afp4 (antifreeze protein type IV)
- chuk (component of inhibitor of nuclear factor kappa B kinase complex)
- mapkapk2a (MAPK activated protein kinase 2a)
- pcdh18a (protocadherin 18a)
- arf6b (ARF GTPase 6b)
- lta4h (leukotriene A4 hydrolase)
- hs2st1a (heparan sulfate 2-O-sulfotransferase 1a)
- aplnra (apelin receptor a)
- fscn1a (fascin actin-bundling protein 1a)
- slc39a10 (solute carrier family 39 member 10)
- tnfsf18 (TNF superfamily member 18)
- arhgef7b (Rho guanine nucleotide exchange factor 7b)
- kcnb1 (potassium voltage-gated channel subfamily B member 1)
- map9 (microtubule-associated protein 9)
- bcl2l10 (BCL2 like 10)
- diaph2 (diaphanous related formin 2)
- cldne (claudin e)
- gna12a (G protein subunit alpha 12a)
- cyth1a (cytohesin 1a)
- sdc4 (syndecan 4)
- fzd7b (frizzled class receptor 7b)
- sdcbp2 (syndecan binding protein (syntenin) 2)
- npc1 (Niemann-Pick disease, type C1)
- sox19b (SRY-box transcription factor 19b)
- rhov (ras homolog family member V)
- pfn1 (profilin 1)
- prnpb (prion protein b)
- cyth1b (cytohesin 1b)
- sdc2 (syndecan 2)
- sdc3 (syndecan 3)
- cyp11a1.1 (cytochrome P450 family 11 subfamily A member 1, tandem duplicate 1)
- dsg2.1 (desmoglein 2, tandem duplicate 1)
- popdc1 (popeye domain cAMP effector 1)
- fzd10 (frizzled class receptor 10)
- ezrb (ezrin b)
- cdk5rap3 (CDK5 regulatory subunit associated protein 3)
- epcam (epithelial cell adhesion molecule)
- rab5ab (RAB5A, member RAS oncogene family, b)
- cdh1 (cadherin 1, type 1, E-cadherin (epithelial))
- rnf111 (ring finger protein 111)
- ltb4r (leukotriene B4 receptor)
